Organism: Saccharomyces cerevisiae S288C
Source: Gene Ontology annotations
Aspect: biological process
Evidence codes: IDA direct assay; IEA electronic annotation; IMP mutant phenotype

Genes annotated directly (3):
- NNR1 (NADHX epimerase): involved in, IDA PMID:21994945
- NNR2 (NADHX dehydratase): involved in, IDA PMID:21994945; IEA
- PHO8 (alkaline phosphatase PHO8): involved in, IMP PMID:21349851

Further genes annotated to more specific terms (70):
SMN1 HXK1 AGC1 ODC1 TDH1 POF1 QNS1 TDH3 ENO1 NGK1 BNA2 GND1 ALD4 NQM1 NPT1 BNA5 UTR1 TKL1 PGI1 SOL1 TDH2 SIR2 PGK1 IDP2 IDP1
SOL3 TKL2 YMR315W EMI2 POS5 ODC2 ENO2 SOL4 BNA6 PNC1 GPM3 FBA1 ERR3 PFK2 ERR1 NRK1 BNA7 GLK1 BNA3 GPM1 ALD6 RKI1 FBP1 NMA1 CDC19
RPE1 GND2 HXK2 GPM2 PFK1 SOL2 BNA1 BNA4 ZWF1 IDP3 GUT2 URH1 TPI1 YEF1 NMA2 TAL1 PYK2 NPY1 ERR2 PNP1

GO term: nicotinamide nucleotide metabolic process
The chemical reactions and pathways involving nicotinamide nucleotides, any nucleotide that contains combined nicotinamide.
Identifier: GO:0046496
Synonyms: nicotinamide nucleotide metabolism
Parent terms: is a nucleotide metabolic process; is a pyridine-containing compound metabolic process
Child terms with annotated genes: glycolytic process (25); NADP+ metabolic process (23); nicotinamide nucleotide biosynthetic process (20); NAD+ metabolic process (26)
